# GO0050714 positive regulation of protein secretion

Organism: Mus musculus
Source: miEAA, miRWalk GO mature

microRNAs (9):
mmu-let-7a-5p mmu-mir-132 mmu-miR-132-3p mmu-miR-15a-5p mmu-miR-17-5p mmu-miR-181a-5p mmu-miR-26a-5p mmu-miR-29b-3p mmu-miR-30e-5p
